# CREB1 ECC1 HG19

Organism: Homo sapiens
Source: ChEA3, ENCODE ChIP-seq library
Content: genes bound by the factor in one ENCODE ChIP-seq experiment

Putative targets (1615):
AANAT, AARS2, AASDH, AASS, AATF, ABCB8, ABCF2, ABHD17A, ABHD2, ABT1, ACAD9, ACLY, ACOX3, ACTR1B, ADAR, ADAT1, ADIPOR2, ADNP2, ADPGK, ADPRS, AEBP2, AFTPH, AGPAT1, AGPAT4, AHCYL1,
AHI1, AHI1-DT, AIMP2, AKAP17A, AKAP8, AKIRIN1, ALDH18A1, ALG10B, ALG13, ALKBH2, ALKBH5, ALS2, AMD1, ANAPC10, ANAPC2, ANKRA2, ANKS1A, ANKZF1, ANO8, ANP32E, AP1G1, AP2B1, AP2M1, AP4M1, AP5Z1,
APBA3, APBB3, APLF, APLP2, APTX, AQR, ARB2A, AREL1, ARF1, ARF4, ARF6, ARFIP1, ARFIP2, ARG2, ARHGAP19, ARHGAP19-SLIT1, ARHGDIA, ARID5A, ARIH2, ARL1, ARL13B, ARL16, ARPP19, ARV1, ASH2L,
ATF1, ATF6, ATF6B, ATG13, ATG16L1, ATG16L2, ATG2B, ATG4A, ATG4B, ATG4C, ATG7, ATL2, ATM, ATP1A1, ATP5F1B, ATP5F1D, ATP5MK, ATP6AP2, ATP6V0B, ATP6V0D1, ATP6V1E1, ATPAF2, ATRX, ATXN1L, AURKAIP1,
AVPI1, AXDND1, AZIN1, B2M, BABAM1, BACH2, BAD, BAK1, BAP1, BBS7, BCAS2, BCKDK, BCL2L13, BCL2L2, BCL2L2-PABPN1, BCL6, BCLAF1, BDNF-AS, BDP1, BECN1, BET1, BEX4, BIN3, BIRC2, BIRC6,
BIVM, BLOC1S5, BLOC1S5-TXNDC5, BMS1P4, BNIP3L, BOD1, BOD1L1, BRCA1, BRCA2, BRF2, BRMS1, BSDC1, BTBD9, BTG1, BTN2A1, BTN2A2, BTN2A3P, BTN3A1, BTN3A3, BTRC, BUD23, BYSL, C1D, C2CD3, CACYBP,
CALCOCO2, CALM2, CALU, CAMLG, CAMTA2, CANX, CAPNS1, CAPZA1, CASC3, CASP9, CBR4, CBX8, CCAR2, CCDC117, CCDC124, CCDC13, CCDC150, CCDC159, CCDC163, CCDC169, CCDC169-SOHLH2, CCDC191, CCDC25, CCDC47, CCDC51,
CCDC86, CCDC90B, CCNA2, CCNK, CCP110, CCT4, CCT6A, CCT6B, CD55, CD74, CDADC1, CDC23, CDC26, CDC37, CDC37L1, CDC42, CDC42EP4, CDC5L, CDCA5, CDCA8, CDK1, CDK11A, CDK11B, CDK20, CDK5RAP2,
CEBPZ, CENPBD1P, CENPE, CENPK, CENPL, CENPQ, CENPW, CEP131, CEP295, CEP55, CEP70, CEP83, CFAP263, CFDP1, CHAC1, CHKA, CHMP1B, CHMP2A, CHMP4B, CHTOP, CHUK, CIAO1, CIAO3, CIB1, CINP,
CKAP2, CKAP2L, CLASP2, CLCC1, CLCN3, CLDND1, CLINT1, CLK1, CLP1, CLPB, CLPP, CLTC, CMTR1, CNDP2, CNOT1, CNOT10, CNTROB, COG3, COG8, COPE, COPS7A, COPZ1, COQ10B, COQ5, COQ8B,
COX10, COX18, COX7A2, COX7B, COX8A, CPD, CPEB3, CPNE1, CPSF7, CRADD, CRELD1, CRK, CRLS1, CRNDE, CSNK1D, CSTF1, CTCF, CTNND1, CTU2, CUL4A, CWC22, CWC25, CWF19L1, CXADR, CYB561D2,
CYB5D2, CYCS, CYLD, CYP51A1, CYTH2, DARS2, DCAF11, DCAF16, DCP1A, DCTN2, DCTN3, DDX18, DDX19A, DDX19B, DDX23, DDX27, DDX39A, DDX41, DDX50, DDX51, DENND4A, DEPDC1B, DERL1, DERL3, DESI1,
DGCR6, DGUOK, DHDDS, DHRS1, DHX33, DHX36, DHX38, DHX40, DIAPH3, DLD, DMTF1, DNAI3, DNAJA1, DNAJA2, DNAJB11, DNAJB6, DNAJB9, DNAJC14, DNAJC2, DNAJC30, DNAJC4, DNAJC9, DNTTIP1, DNTTIP2, DOCK4,
DOLK, DPH3, DRAP1, DSN1, DTL, DTYMK, DUS4L, DUSP1, DUSP5, DXO, DYNC2LI1, DYNLT2, DYNLT3, E4F1, EAPP, EARS2, ECD, EDC3, EDEM3, EDF1, EEF1B2, EEF2, EFCAB14, EGR4, EIF2A,
EIF2B1, EIF2S2, EIF3D, EIF3F, EIF3H, EIF3I, EIF3K, EIF4A1, EIF4A2, EIF4B, EIF4EBP2, EIPR1, ELL2, ELOC, ELP1, ELP3, EMC3, EMC4, EMD, EMG1, EMX2, ENDOV, ENOPH1, ENTPD6, ENTR1,
ENY2, EPB41, EPHA2, EPHA4, EPM2AIP1, EPN1, EPRS1, ERCC5, ERF, ERGIC2, ERH, ERI3, ERICH1, ERLIN2, ESCO1, ESCO2, ESS2, ESYT2, ETF1, ETFDH, ETV3, EXOC4, EXOC6B, EXOSC4, EXOSC7,
EXOSC9, EXT1, F11R, FAAH2, FAF1, FAF2, FAHD2A, FAM131A, FAM149B1, FAM174A, FAM234A, FAM8A1, FANCD2, FASTKD1, FASTKD3, FASTKD4, FAU, FBXL18, FBXL19-AS1, FBXO15, FBXO24, FBXO28, FBXO31, FBXO33, FBXO34,
FBXW2, FBXW9, FCF1, FDPS, FIBP, FICD, FIZ1, FKBP15, FKBP2, FKBP3, FKBP7, FKBPL, FNDC3B, FOS, FOSL1, FOXK2, FOXRED1, FRAT2, FTO, FTSJ1, FYRD1, G3BP1, G3BP2, GABARAPL1, GABPB2,
GAK, GALE, GAN, GANAB, GAR1, GART, GAS5, GATC, GBF1, GCC1, GCDH, GEM, GEMIN6, GEMIN8, GEMIN8P4, GGA1, GGCX, GHITM, GK5, GLB1L, GLOD4, GLYCTK, GLYR1, GMNC, GMPPB,
GNAI3, GNL3, GOLGA1, GOLGA5, GOLGB1, GOLPH3, GOLT1B, GON4L, GORASP1, GOT1, GPALPP1, GPAM, GPCPD1, GPKOW, GPS2, GSTCD, GTF2A1, GTF2B, GTF2F1, GTF2F2, GTF2H1, GTF2H3, GTPBP10, GTPBP3, GTPBP4,
GUF1, GUK1, GUSB, GUSBP11, H2AC15, H2AC25, H2BC26, H2BC5, H3-3B, H4C5, H4C8, HADH, HARBI1, HAS2-AS1, HAT1, HAUS2, HAUS5, HAX1, HBS1L, HCFC1R1, HEMK1, HERPUD2, HGS, HIBADH, HINT3,
HIRIP3, HLA-E, HLA-L, HMBS, HMG20A, HMGB1, HMGCR, HNRNPA2B1, HNRNPF, HNRNPH2, HNRNPR, HOXC10, HPS3, HPS4, HPS6, HSCB, HSD17B12, HSF2BP, HSP90AB1, HSPA13, HSPA14, HSPA4, HSPA5, HSPA9, HSPE1,
HSPE1-MOB4, HTATSF1, HYAL3, IARS1, ICE2, IDH3B, IDH3G, IER2, IFNGR1, IFRD2, IFT172, IFT20, IFT43, IFT80, IGHMBP2, IKBKB, ILF2, IMPDH2, INAFM1, ING3, ING4, INPP5K, INSIG1, INTS12, INTS7,
INTS9, IPO11, IPPK, IQCC, IRAG1-AS1, IRF2BP1, ISCA1, ISCU, ITFG2, JMJD6, JMJD8, JMY, JUNB, KAT8, KATNIP, KBTBD6, KCNK1, KDM4C, KDM5A, KDM6A, KHDC4, KIAA1143, KIF14, KIF15, KIF18A,
KIF23, KIF24, KIF2C, KIF5C, KIF9, KLC1, KLC4, KLHDC4, KLHL12, KLHL18, KLHL24, KLHL28, KLHL7, KPNA2, KPTN, KTI12, KXD1, KYAT1, LAP3, LAPTM4A, LARS1, LAS1L, LCLAT1, LCMT1, LDHA,
LDLR, LEMD3, LETM2, LIAS, LIN7C, LINC00235, LMBR1, LMBR1L, LMLN, LMO4, LMTK2, LNX1, LONP1, LONP2, LPP, LPXN, LRRC14, LRRC23, LRRC40, LRRC41, LRRC57, LRRC59, LRRC8A, LRSAM1, LSG1,
LSM10, LSM3, LTN1, LTV1, LUC7L, LYAR, LYRM7, LYSMD3, M6PR, MAFF, MAGOH, MAGOHB, MAGT1, MAML1, MANBAL, MANF, MAP1LC3B, MAP2K1, MAP3K11, MAP3K13, MAP4, MAPK6, MAPK8IP3, MAPRE1, MARCHF5,
MARCHF6, MARK3, MATCAP1, MBIP, MCM10, MCRIP1, MCTS1, MDH1, MDM4, MDN1, MDP1, MECR, MED18, MED20, MED27, MED30, MED6, MED9, METTL1, METTL13, METTL14, METTL15, METTL23, METTL3, METTL4,
MIB2, MIEN1, MIF4GD, MIGA1, MIMS1, MIR1539, MIR212, MIR3175, MIR3178, MIR320A, MIR4442, MIR4453HG, MIR4522, MIR4530, MIR4757, MIR564, MIS18BP1, MLF1, MLF2, MLH1, MMACHC, MMUT, MOCS3, MON1B, MON2,
MORF4L1, MORN1, MOSPD3, MPZL3, MRM3, MRPL12, MRPL13, MRPL18, MRPL2, MRPL21, MRPL38, MRPL4, MRPL47, MRPL49, MRPL50, MRPL51, MRPL54, MRPL55, MRPL58, MRPS12, MRPS15, MRPS17, MRPS21, MRPS30, MRPS33,
MSMO1, MTBP, MTF1, MTFR2, MTG2, MTHFR, MTHFSD, MTRR, MTX2, MUL1, MVD, MYL6, MYO1E, MYSM1, MZF1, N4BP1, N4BP2L2, NAA38, NABP2, NAGK, NAP1L5, NAPA, NARS1, NAT10, NAT14,
NBR2, NCAPD2, NCAPG, NCAPH, NCAPH2, NCBP2, NCK1, NCSTN, NDC80, NDEL1, NDOR1, NDUFA10, NDUFA7, NDUFB2, NDUFB5, NDUFB6, NDUFS1, NDUFV1, NDUFV3, NECAP1, NEDD1, NEK1, NELFA, NEU1, NF2,
NFE2L1, NFKBIB, NFS1, NFXL1, NHLRC3, NHP2, NIP7, NIPA2, NIT1, NMNAT1, NOAZFP, NOC4L, NOCT, NOL10, NOM1, NOP53, NOP58, NPHP1, NPHP4, NPM3, NPRL2, NR1H2, NR4A2, NR4A3, NRAS,
NRBF2, NRDC, NSMCE1, NSMCE2, NSMCE3, NSMF, NSRP1, NSUN6, NTHL1, NTMT1, NUBPL, NUCLEOLIN, NUDCD1, NUFIP1, NUP133, NUP155, NUP160, NUP188, NUP205, NUP214, NUP35, NUP42, NUP98, NUS1, NXF1,
OAZ1, ODF2, ODF2L, OGDH, OIP5-AS1, OPA3, ORC1, ORC5, ORMDL1, ORMDL3, OS9, OSBP, OSBPL11, OSBPL8, OTUD5, OTUD6B, OTULIN, OXNAD1, PABIR1, PABIR3, PACRGL, PAF1, PAFAH2, PAN2, PAPOLA,
PARK7, PARP2, PAXBP1-AS1, PCDH10, PCF11, PCID2, PCNP, PDCD11, PDCD7, PDE4A, PDHA1, PDP1, PER1, PEX10, PEX11G, PEX12, PFAS, PFDN2, PGAP2, PGBD4, PHB2, PHF20, PHF20L1, PHOSPHO2, PI4K2A,
PICK1, PIGA, PIGG, PIGU, PIK3R4, PINX1, PITHD1, PITPNA, PITPNB, PKIB, PKN2, PKNOX1, PLAA, PLK2, PLK4, PLPBP, PLPP5, PMF1, PMF1-BGLAP, PMPCA, PMS2, PMS2P4, PMVK, PNKP, PNN,
PNO1, POC1B, POC1B-GALNT4, POGLUT2, POGZ, POLD2, POLD3, POLDIP2, POLK, POLR1F, POLR1H, POLR2K, POLR3D, POP4, POT1, PPAN, PPAN-P2RY11, PPARD, PPHLN1, PPIL4, PPP1R12B, PPP1R15A, PPP1R15B, PPP1R35, PPP2R3B,
PPP2R3C, PPP4C, PPP6C, PPWD1, PRC1, PRCC, PRECSIT, PRKACA, PRKAG1, PRKCSH, PRKD2, PRKN, PRKRIP1, PRMT9, PROSER1, PRP4K, PRPF31, PRPF38A, PRPF38B, PRPF40A, PRPF6, PRPF8, PRPSAP2, PRR11, PRRC2C,
PSEN1, PSKH1, PSMB1, PSMB4, PSMB5, PSMB6, PSMC4, PSMD10, PSMD3, PSMD7, PSMD8, PSME3, PSPH, PTDSS2, PTGES3, PTPN11, PTRH2, PUM3, PUS3, PWP1, QRSL1, QTRT2, RAB11A, RAB11FIP3, RAB1A,
RAB1B, RAB21, RAB25, RAB40B, RAB5A, RAB5B, RAB5C, RAB8A, RAB8B, RABAC1, RABGEF1, RABL3, RACGAP1, RAD18, RAD51C, RANBP2, RANBP6, RAP1B, RAPGEF6, RB1, RBL1, RBM12, RBM15B, RBM22, RBM39,
RBM42, RBM48, RBM4B, RBM8A, RBMS2, RBSN, RCE1, RCHY1, RDH14, RECQL, RECQL4, RECQL5, REM2, RER1, RERE, REXO4, RFC1, RFC2, RFC3, RFC4, RFT1, RFWD3, RHEB, RING1, RLF,
RMDN3, RMRP, RNASEH1, RNASEH1-DT, RNASEH2A, RNF114, RNF138, RNF141, RNF166, RNF168, RNF20, RNF26, RNF41, RNF7, RNFT2, RNMT, ROMO1, RPA2, RPF2, RPIA, RPL10, RPL12, RPL13, RPL13A, RPL13AP5,
RPL14, RPL22L1, RPL23, RPL24, RPL27, RPL29, RPL3, RPL31, RPL34, RPL41, RPL5, RPL8, RPL9, RPLP0, RPN1, RPP14, RPRD1B, RPS11, RPS13, RPS16, RPS2, RPS21, RPS26, RPS27, RPS28,
RPS29, RPS3, RPS6KB2, RPS7, RPS8, RPS9, RPSA, RPUSD2, RRM1, RRP1, RRP12, RRP1B, RSL1D1, RSL24D1, RSPH1, RTN4IP1, RUNDC3A, RWDD4, S100A13, SACM1L, SAMM50, SAP30BP, SAR1A, SARAF, SARS2,
SART3, SCAF11, SCFD1, SCFD2, SCLT1, SCLY, SDF2, SDHAF1, SDHAF2, SDHC, SEC13, SEC14L1, SEC16A, SEC22A, SEC22B, SEC31A, SEC62, SELENOK, SENP2, SENP3, SENP3-EIF4A1, SENP5, SEPTIN10, SEPTIN7, SEPTIN7P2,
SERINC1, SERINC3, SERP1, SETX, SF1, SF3A1, SF3B2, SF3B4, SF3B5, SFPQ, SGF29, SGO1, SGTA, SH3GL2, SHCBP1, SIK2, SIKE1, SIRT2, SIVA1, SKA2, SKIC8, SKIL, SLC25A16, SLC25A3, SLC25A32,
SLC25A33, SLC25A36, SLC25A37, SLC25A53, SLC30A5, SLC30A6, SLC30A9, SLC31A1, SLC35A2, SLC35A5, SLC35B4, SLC35F5, SLC38A10, SLC38A2, SLC38A6, SLC39A13, SLC39A9, SLC5A6, SLC71A1, SLC75A1, SLC9B1, SMARCA5, SMARCAD1, SMARCAL1, SMARCD2,
SMCHD1, SMNDC1, SMU1, SNAP25, SNAPC5, SNF8, SNHG15, SNHG20, SNHG8, SNHG9, SNIP1, SNRK, SNRPA, SNRPB2, SNRPD2, SNRPG, SNU13, SNX13, SNX5, SOCS4, SOWAHC, SP2, SPAG4, SPATA2, SPATA24,
SPATA2L, SPATA7, SPCS2, SPHK2, SPOP, SPRED2, SPRYD4, SPSB3, SPTLC1, SPTY2D1, SRF, SRFBP1, SRP54, SRPRA, SRRD, SRRM1, SRSF11, SRSF3, SRSF5, SRSF6, SS18L2, SSBP1, SSNA1, SSR3, ST7L,
STAG3L4, STAMBP, STARD3NL, STARD5, STK11IP, STK16, STK38L, STRAP, STX18, STX18-AS1, STXBP3, SUB1, SUPT5H, SUPT6H, SYAP1, SYCE2, SYNCRIP, TAF10, TAF11, TAF13, TAF2, TAF4B, TAPT1, TAPT1-AS1, TBC1D15,
TBC1D22A, TBC1D22B, TBC1D23, TBCCD1, TBL3, TBP, TCEANC2, TCERG1, TCP1, TCTN3, TEAD1, TECPR2, TEKT1, TEKT3, TERF2, TFCP2, TFIP11, TFRC, THADA, THAP2, THAP5, THAP6, THOC1, THOC6, THRAP3,
TIGD7, TIMM10B, TIMM21, TIMM44, TIMMDC1, TINF2, TIPRL, TJAP1, TLE3, TLN1, TM9SF1, TMA7, TMED2, TMEM106B, TMEM126A, TMEM127, TMEM128, TMEM147, TMEM150A, TMEM167A, TMEM170A, TMEM175, TMEM179B, TMEM183A, TMEM183BP,
TMEM198, TMEM198B, TMEM203, TMEM208, TMEM217, TMEM222, TMEM234, TMEM39A, TMEM42, TMEM59, TMEM94, TMEM97, TMEM9B, TMF1, TMUB2, TMX2, TMX2-CTNND1, TNFAIP1, TNKS, TOPBP1, TOR1AIP2, TOR1B, TOX4, TP53INP2, TPCN2,
TPD52L2, TPP1, TPP2, TPT1, TRA2A, TRA2B, TRAIP, TRAK2, TRAP1, TRAPPC1, TRAPPC10, TRAPPC11, TRAPPC2B, TRAPPC4, TRIAP1, TRIM52, TRIP11, TRIP6, TRMT10C, TRMT112, TRMT2A, TRMT44, TRMT5, TRMT61A, TRMT61B,
TRNT1, TROAP, TRPC4AP, TRUB1, TSC1, TSC2, TSEN34, TSFM, TSG101, TSHZ1, TSN, TSPYL4, TTC1, TTC13, TTC21A, TTC28-AS1, TTF1, TTI1, TTK, TTLL5, TTPAL, TUBB2A, TUBGCP6, TUFM, TUT1,
TUT7, TWF1, TXNDC12, TXNL1, TYK2, TYSND1, TYW2, U2AF1, U2SURP, UACA, UAP1, UBA52, UBA6, UBA6-DT, UBAC1, UBALD1, UBAP1, UBAP2L, UBB, UBE2C, UBE2H, UBE2I, UBE2J1, UBE2N, UBE2O,
UBE2T, UBE2V2, UBE2W, UBE4A, UBL3, UBR1, UBR2, UBR4, UBXN4, UCHL5, UFL1, UFM1, UFSP2, UGGT2, ULK4, UMPS, UNC13A, UNC50, UNK, UPF3B, UQCRB, UQCRFS1, UQCRQ, USF3, USO1,
USP14, USP19, USP2, USP20, USP36, USP8, USPL1, UTP11, UTP14A, UTP15, UTP18, UXT, VAMP3, VCP, VCPKMT, VEZT, VIRMA, VMA12, VMP1, VPS18, VPS37B, VPS4B, VTI1A, VTRNA1-2, VTRNA1-3,
WAPL, WASHC3, WASHC5, WBP11, WDHD1, WDPCP, WDR18, WDR33, WDR43, WDR48, WDR53, WDR81, WDTC1, WEE1, WFDC3, WHRN, WIZ, WSB1, XAB2, XBP1, XPC, XPNPEP1, XPNPEP3, XPO4, XPO7,
XRCC1, XRCC2, XRCC4, XRCC6, XRN1, XRRA1, YIF1A, YJU2, YJU2B, YRDC, YTHDC1, YTHDC2, YTHDF3, ZBED8L, ZBTB11, ZBTB35, ZBTB40, ZBTB48, ZBTB49, ZBTB5, ZC3H10, ZC3H13, ZC3H18, ZC3H3, ZC3H4,
ZCCHC17, ZCCHC7, ZCCHC9, ZCRB1, ZDBF2, ZDHHC3, ZDHHC4, ZDHHC6, ZDHHC7, ZDHHC9, ZER1, ZFAND2A, ZFAND4, ZFAND6, ZFC3H1, ZFPL1, ZFYVE1, ZFYVE27, ZKSCAN1, ZNF10, ZNF121, ZNF132, ZNF138, ZNF140, ZNF143,
ZNF211, ZNF222, ZNF225, ZNF23, ZNF26, ZNF260, ZNF266, ZNF268, ZNF277, ZNF284, ZNF304, ZNF324, ZNF326, ZNF331, ZNF335, ZNF337, ZNF34, ZNF367, ZNF394, ZNF410, ZNF417, ZNF419, ZNF426, ZNF438, ZNF449,
ZNF451, ZNF460, ZNF490, ZNF501, ZNF502, ZNF503, ZNF543, ZNF547, ZNF548, ZNF549, ZNF552, ZNF561, ZNF562, ZNF571, ZNF576, ZNF577, ZNF589, ZNF593, ZNF614, ZNF644, ZNF646, ZNF653, ZNF668, ZNF669, ZNF684,
ZNF749, ZNF75A, ZNF773, ZNF778, ZNF79, ZNF791, ZNF805, ZNF830, ZNF875, ZNHIT2, ZPR1, ZSCAN21, ZSWIM7, ZWILCH, ZZEF1
